Organism: Homo sapiens
Source: Enrichr library DisGeNET
Set type: genes associated with a disease
Resource: https://www.disgenet.org

Genes (34):
- DPYS (dihydropyrimidinase)
- COMT (catechol-O-methyltransferase)
- UBXN2B (UBX domain protein 2B)
- TNFSF4 (TNF superfamily member 4)
- CTSH (cathepsin H)
- BRAF (B-Raf proto-oncogene, serine/threonine kinase)
- TNF (tumor necrosis factor)
- FKRP (fukutin related protein)
- COA8 (cytochrome c oxidase assembly factor 8)
- TWNK (twinkle mtDNA helicase)
- HLA-DRB1 (major histocompatibility complex, class II, DR beta 1)
- SLC22A5 (solute carrier family 22 member 5)
- MAOA (monoamine oxidase A)
- FKTN (fukutin)
- PTS (6-pyruvoyltetrahydropterin synthase)
- DOK7 (docking protein 7)
- REM1 (RRAD and GEM like GTPase 1)
- HCRT (hypocretin neuropeptide precursor)
- HMGCL (3-hydroxy-3-methylglutaryl-CoA lyase)
- DNMT1 (DNA methyltransferase 1)
- LRRK2 (leucine rich repeat kinase 2)
- LARGE1 (LARGE xylosyl- and glucuronyltransferase 1)
- MUSK (muscle associated receptor tyrosine kinase)
- DMPK (DM1 protein kinase)
- POMT1 (protein O-mannosyltransferase 1)
- HLA-DQB1 (major histocompatibility complex, class II, DQ beta 1)
- MYOD1 (myogenic differentiation 1)
- P2RY11 (purinergic receptor P2Y11)
- DHCR7 (7-dehydrocholesterol reductase)
- ZNF365 (zinc finger protein 365)
- CTNNB1 (catenin beta 1)
- RAPSN (receptor associated protein of the synapse)
- POMT2 (protein O-mannosyltransferase 2)
- MOG (myelin oligodendrocyte glycoprotein)

Gene set: Excessive daytime somnolence
